Factor: MYF5 (myogenic factor 5)
Species: Homo sapiens
Database: ChIP-Atlas target genes
Method: ChIP-seq peaks within 1 kb of the transcription start site, averaged over public experiments; at most 1,000 genes are listed

Genes ranked by mean peak score (1000):
PRMT5 NCOA7 CFAP418 TIA1 POLR3E KNL1 POLG DPP9 LTA4H LUC7L2 FMC1-LUC7L2 FMC1 ILF2 METTL26 SACM1L RAB11A TMEM259 KRTAP5-3 OR1F1 POLDIP3 ZNF839 PPEF1 MYNN TTI2 ALOXE3
SRSF7 RAP1B GADD45B WDR74 NDUFS7 HSPA6 FBXO31 FRS2 SMYD1 SHF ZNFX1 HMGN4 B4GAT1 CCDC107 NUP107 RNASE4 ANG GSTA4 KRTAP5-8 ZBTB4 POLR2A H4C3 FHL2 H4C8 CNOT2
C1orf105 FLRT3 SRSF6 RPS29 C12orf57 H4C15 H4C14 H4C12 H4C9 HNRNPA2B1 CBX3 SH2D7 KANSL2 H4C4 ZCWPW1 MEPCE KRTAP1-5 CCNT1 SIRT4 ZNF668 YEATS4 SULF1 CCT2 POLR3D BEST3
LZTS2 INTS6 TERF1 RPAP3 H4C2 WBP4 ELF1 IER5 SLC44A2 SCRIB MRPL53 MDM2 LASP1 PPP6R3 WBP1L RND3 EEF1A1 FSCN1 PLEKHG2 TSPAN31 P2RX6 OS9 SRSF3 CITED2 TOB1
PABPC1 ING1 COQ8A H2BC11 H2AC11 MYPN COL3A1 UBE2L3 MED16 ZNF285CP COL1A1 MTRNR2L2 H4C5 IL21R PTDSS1 MYBPC2 MTERF3 PTPRD BCAR3 BZW2 ANKMY2 RAPSN LOC100996750 KRTAP4-7 KCTD7
TPM2 ZBTB37 PLK2 TNFRSF19 RTN2 MAP3K7CL ID1 SRSF2 MFSD11 ZNF491 EIF4A2 RIMBP3C RIMBP3B SYTL3 JPT1 DDIT3 BTG1 STON2 RINT1 CHRNA1 POR FAM43A H4C13 H3C11 RIDA
POP1 ZNF286A PRDX1 MTRFR ZNF32 HEATR5A DUSP6 ATP5F1E UPK3BL2 SHISA2 RHOB CCDC88A IFRD1 RPS6 ISL2 GLUL ERV3-1-ZNF117 ERV3-1 MAFA COL1A2 CCAR2 AMD1 LRRC17 CBFA2T2 PARP2
NUDT15 ZNF546 PPP1R3D H3-3B GLS FAM53C FAM217B CDC25C NUDCD1 MRPL34 MPND PLAAT5 RSRP1 ZFP36L1 GDF5 CEP250 JMJD1C H3C6 NABP1 FUS ANKRD2 MCL1 CDK5RAP1 PPP1R3C JUNB
RPS20 MTHFD2 POLR2J3 MTRNR2L8 GDF15 ARL15 HSPA1B DBNL JSRP1 B3GALT5 RGS16 WSB1 PANK1 HSP90AB1 EBAG9 PHYHD1 BLCAP TMEM242 RPS6KA2 CHCHD2 EYA1 CALM1 PEX39 RPL3 SLC38A2
BPGM PTPRA LRRC10 VAMP1 EEF2 SAMD4B ADAMTS1 DDX5 TBCE NDUFB1 EIF4A1 CPSF2 SERPINE1 EMSY BTG2 SNRPB DVL2 RPS24 PYROXD2 HEXIM1 NUFIP2 TSC22D1 RGS2 NASP MAT2A
NPEPL1 TUBA1B TRIM55 TNFSF4 ORC5 SRSF5 ID2 THOC6 HCFC1R1 H2BC12 H2AC12 UPK3BL1 RPL7 RDH10 RAB3IP ZNF714 TXNDC17 KIAA0753 ZSCAN31 ZSCAN25 FER KRABD2 STARD3NL TRIM62 TAF12
MYLK3 EIF2D KMT2E CALM2 DNAJC9 TMEM106C SLC3A2 ZNF248 H2BC4 H2AC6 SDE2 SBK2 COMMD1 SNRPB2 SPIDR PABPC4 H1-2 RPL36 DHX9 SEC16B SDCBP2 PCNA P4HA1 CABYR LDHA
TFRC DMPK RPS27 NAGK STAT1 RPL13A CACYBP H2BC21 H2AC21 H2AC20 NT5C3A CCNL1 UBE2V1 COXFA4 TRIM72 MTMR2 UBC SRRT ARL4D ZNF878 SLC1A5 NPTX2 RAD23A ZNF737 PNRC2
H3C2 GTF2H5 LBX2 SSBP1 RPL41 H2AX ABHD12 UBB SMG7 CCDC89 ARGLU1 IFT56 GPN1 FAM135A CCDC121 APMAP EPC1 TP53RK FOS USP42 PITRM1 ALKBH3 SLX4IP SLC51B ID4
TUFT1 PLAG1 PBXIP1 OAZ1 HNRNPH1 CHCHD7 ZNF133 RBM12 NEU1 CPNE1 RPL6 POLG2 LRCH3 CHEK1 OBSL1 INHA TRA2A PROB1 PPIA PFKFB3 RABGEF1 KDSR KRTAP5-7 WDR11 MRPS28
EIF2AK3 DNAJB1 CDC6 PIK3R3 NPM1 MTBP MRPL13 LY6K KRTAP10-12 PTMA NAGLU H4C11 TUBA1C SKP1 RPLP0 ZNF627 NUP133 CTNNB1 DNTTIP2 TUBA1A TMEM230 SDHAF3 KDM4A SEC61G NOTCH2NLB
H3C13 H2BC18 H1-3 TRPV3 RPS12 H2AC19 H2AC18 CCNC LBH TUBB2B H4C1 H3C1 EXOSC6 EIF4G2 BAIAP2 ARL4A ACTR3 USPL1 UBE3B HMGB1 CALR BFAR ZNF106 TRAF7 CYCS
ATRN VDR KRTAP4-9 FKBP1A UBA2 STK36 SLC30A6 RNF25 PARK7 NET1 TEP1 PLEC FANCL CDK15 ALG1 WDR5B DCAF10 FYRD1 SNX5 MGME1 KLHL7 EXOC4 ZWILCH RPL4 PNRC1
KLHL20 ADAMTS5 SCAMP3 MC4R GTF2A1 C1QTNF1 TAF15 SOX9 GGCT FAM133B ZBED8 TATDN1 NDUFB9 CCNG1 TFAM MUSK MAK16 LSM5 ZNF440 MYLIP TAF1D PTCD3 POLR1A BKGD ANKRD1
TEFM GABARAP COP1 ACIN1 ZNF107 KIF5B RIMBP3 NCOA3 IER3 ADSS2 KRABD5 LZTS1 LRRC30 ASH1L NXF1 DTD2 GTF3C3 DNAJA1 ARRDC3 APTX SOX4 RTKN C19orf48P STXBP4 FTL
COX11 MOCS3 ELP3 DPM1 CAMSAP2 C1D SUV39H2 FGL2 CHD8 TANK SGF29 H2BC26 H2AC25 BSG XRN1 MNAT1 FBXO11 RPS26 MIXL1 HBS1L DCXR NDEL1 ERBB3 DRG1 TYSND1
NSA2 MIA3 GSTK1 GFM2 SNX13 RTEL1 RBM25 POMZP3 MYL6 GTF2H2C_2 GTF2H2 C1GALT1 C10orf143 RWDD1 KAT6A AMPD3 TMED4 SYNPO2L SLFN5 NDE1 MARF1 FN1 CRLS1 ZNF708 TAF2
SUMF2 RPS27A PROCA1 IMPDH2 H3C15 H3C14 DDX1 CLHC1 BCKDHB ASAH1 ZNF18 ZSCAN26 AZIN1 ANKRD36B UGGT1 TTPAL ABCA7 TBC1D19 HNRNPA1 HMCES CSNK1G3 CBX5 RPS15 CDK13 ZNF442
RRP15 NME1-NME2 NME1 LSM14A LSM8 SDHAF4 SDC4 RTTN MRPL39 GATAD1 AHCTF1 USP30 TMEM209 STX16 STK17B NAT10 DPY19L4 CDC25B SNAI1 LRCH4 KIF18B FBXO24 ELAC2 EIF2S2 ASNSD1
ASDURF AP3S2 ZNF217 TIAL1 RARS1 NDST1 LUC7L IFT22 WDSUB1 NUCLEOLIN ANKRD36C LIN9 FRA10AC1 SGK1 HDAC4 GSTO2 AAR2 SMIM30 RABGGTB NXT1 RPS14 KPNA5 EDC4 DUSP13B ANKRD13A
SYNRG RAB18 H3C4 POFUT4 TRIM28 ST7 RABIF PAF1 FAM3C DYNLRB1 PYGB MGAT1 AMACR TALDO1 SGSM3 RBBP5 LRIF1 BRMS1L UCHL1 SLC20A1 LRRC37A3 HNRNPAB BMS1 TTC9 TNNC2
TLCD1 TECR KRTAP4-11 TNPO3 TATDN3 NSL1 CCZ1B TIMP3 SOS2 NEB MARCHF6 GGT5 DNAJC24 DCDC1 C16orf46 ZNF599 TRMT1L SWT1 RSBN1L RPL37 PRKRIP1 PRKAG2 PHF14 LATS1 HNRNPC
DDIT4 CPA5 C1QTNF6 VPS26A TSTD1 STRAP SLC4A2 FAM178B CDK5 ADCK5 UBE3D SETDB2 SAFB SAFB2 RBL1 PTX3 NRAS MAP3K3 CSRNP2 CAB39L TRAPPC6B TIMM13 PUS10 PTK6 PEX13
NEXN HSPB1 CDK1 URGCP UBE2D4 TPI1 PSMA2 MRPL32 FAM174C DIAPH3 ARL6IP1 SYTL2 SSB PEX3 COMMD3-BMI1 COMMD3 ADAT2 RRM2 RPL26 ISL1 ZNF429 TSNAX SPOCK2 NDUFAF6 FBXW9
ENOX2 CCNE2 BCL2L13 UGP2 TRMO TMEM120A SEMA3D RBM4 RBM34 KDM2A EIF3A WAC RPL17-C18orf32 RPL17 PPIH POLR1F H1-4 GINS4 CDKN1A BAG3 ZNF273 ZNF195 PTPN12 MYF5 LIMS1
INTS9 HMBOX1 DPY30 CSKMT C11orf98 GZF1 COX10 ADAMTS10 ZNF326 XKR6 USP47 TRA2B SUPT7L SLC4A1AP PPP1R15A MITD1 ITGB3BP EFCAB7 DGCR8 WDR4 MRPS18B ITFG2 H2BC8 H2BC17 H2AC8
H2AC17 EED DYSF CD320 ATP5MF-PTCD1 ATP5MF UBXN2B TACO1 RPS5 NPM3 MAP2K7 FBN1 COX20 ZNF669 RXRG MPIG6B MEMO1 BCL2L10 VCPIP1 UCKL1 RPL22L1 INTS12 GSTCD FDX2 SACK1D
C8orf44-SGK3 BRD2 XKR9 TDRD3 RAD54B LACTB2 ETHE1 BMPR2 ACVR1 MRPL44 MEX3C ZNF700 ZNF680 VPS13B TXN2 STMP1 SLC39A10 SF3B6 RPL37A PMF1-BGLAP PMF1 FAM228B CYB5R4 CSTF2T ZNF830
TGOLN2 RPS7 PPP1R12A MBTPS2 GRAMD1A GNPAT DZIP3 DNAJC14 CNOT4 CIP2A CCT6B FSAF1 BIRC6 ZNF670 SUGCT POU4F1 OTUD7B MPLKIP LAPTM4A DARS1 AKAP19 VPS39 VCL TMEM18 POLR2K
PCTP MIS18A COX16 ALDH9A1 ZBTB18 SPRYD3 RSL1D1 NUBP1 HYCC1 TSSC4 TPM1 TAF8 POLB NPL HSP90AA1 CSNK1G2 BCAR1 AKAP9 RBM7 PSAP C11orf71 ACTA1 TMSB10 THADA PDE7A
R3HDM2 LYPLAL1 ITGB8 HNRNPA3 FEM1C DNAJC2 COX7C YY1AP1 YTHDF3 TRMT11 PTGR2 PRPF40A PLCB4 EIF3B DAP3 ZNF397 YARS2 WDR75 S100A11 PRKCSH PEX2 EIF1 CWC25 ODAD3 C8orf48
AHCY UFL1 STIP1 RPL10A PMS1 PLEKHM3 PACSIN2 ORMDL1 IMPA1 UAP1 S100A13 S100A1 RAB5IF PPM1D PDAP1 MTREX GDAP1 DHX29 BUD31 BUB3 TM2D2 SLC25A3 SCFD1 SAV1 RPL31
DPY19L3 DNAJA3 DMAC2 DDX3X CYRIB CDS2 C18orf32 ADAM9 ZMYM2 ZDHHC4 YAE1 USE1 UBIAD1 TMEM101 SEPHS2 HSPA8 DCBLD2 TMEM38A TMEM267 SPATA17 SMIM7 MTERF1 LMBR1 INTS2 GPATCH2
GADD45A DDX56 ANKRD18B ANGEL2 ZNF205 ZC3HC1 TFB1M STC2 SSR3 SPDL1 RNF121 LOC100133315 GPAM FKBP3 TTC32 STAM2 RPS2 RBM28 MRPL27 EME1 CETN3 SLC25A32 SLC16A1 RAMP1 LMTK2
DCAF13 ABCD4 TNKS2 POLA2 MED13 KRT15 KLHL9 C8orf76 ATAD2B ZFAND1 USP54 USP53 SRP19 SLC9A8 PNP NDUFA5 GAPDH DMTF1 DENND2A CSNK2A1 ZNF461 PA2G4 NOL11 MYO18A SLC26A2
